Organism: Homo sapiens
Source: Rat Genome Database disease ontology annotations
Evidence codes: IEP expression pattern

Genes annotated directly (4):
- CRP (C-reactive protein): disease progression, IEP PMID:22578647
- RELA (RELA proto-oncogene, NF-kB subunit): IEP PMID:24690988
- TLR2 (toll like receptor 2): IEP PMID:24690988
- TLR4 (toll like receptor 4): IEP PMID:24690988

Disease: mastoiditis
A middle ear disease characterized by an inflammation of the mucosal lining of the mastoid antrum and the mastoid air cell system inside the mastoid process.
Identifier: DOID:0060322
Synonyms: mastoiditides
Parent terms: is a osteomyelitis; is a otitis media
